# ray neuron(WBbt:0006971)

Organism: Caenorhabditis elegans
Source: WormEnrichr library Anatomic Associations WormBase 2018
Set type: genes associated with an anatomical structure

Genes (56):
cwp-5 bbs-2 nphp-2 ins-2 nphp-1 tba-6 osm-12 gly-2 mec-6 unc-47 klp-6 sop-3 osm-5 ceh-13 ldb-1 ccpp-1 mapk-15 eat-20 cil-7 unc-130 arl-6 unc-17 bbs-1 mab-21 flp-17
mab-3 pkd-2 tba-9 mab-23 bbs-5 tbb-4 nhr-206 daf-25 egl-46 cat-2 unc-7 lov-1 dmd-3 cho-1 nphp-4 stam-1 che-13 ser-1 che-2 flp-5 bbs-8 ntr-1 dop-4 daf-19 ida-1
atp-2 ten-1 osm-9 mab-20 arl-13 flp-6
